Compound: PD181810
Species: Homo sapiens
Database: Probes & Drugs

Targets (5):
- CA14 (carbonic anhydrase 14): biochemical pActivity 6.82
- CA1 (carbonic anhydrase 1): biochemical pActivity 4.99
- CA2 (carbonic anhydrase 2): biochemical pActivity 6.85
- CA9 (carbonic anhydrase 9): biochemical pActivity 8.11
- CA12 (carbonic anhydrase 12): biochemical pActivity 7.8
